# Interferon Signaling

Organism: Rattus norvegicus
Source: Reactome, Enrichment Map gene sets
Note: members projected from human orthologs

Genes (119):
Eif4g2, Ybx1, Oasl, Nedd4, Uba7, Ifit1bl, Tyk2, LOC120103162, Ifngr1, Fancm, Ube2e1, Pias1, Jak2, Camk2b, Fancb, Hspa1b, Eif4a2, Ppm1b, Arih1, Snca, Rig1, Stat1, Ppp2r1a, Faap24, Prkra,
Rnasel, Nck1, Ifna1, LOC120103158, Kpnb1, Ppp2cb, Hspa8, Socs3, Ifnb1, Eif4e, Fanca, Tarbp2, Sumo1, Ubb, Stat2, Ubc, Ilf2, Fancg, Stat3, Ppp2r1b, Fancl, Ube2l6, Ifna4l1, Eif2ak2, Ptpn1,
Dhx9, Tp53, Hspa1l, Ifi44l, Becn1, Map2k6, Kpna1, Faap100, LOC120103159, Hspa2, Camk2g, Isg15, Ifngr2, Ppp2r5a, Prkcd, Fance, Eif4g3, Ifna4, Eif4a1, Ifnar2, Usp18, LOC120103161, Cdk1, Trim25, Mapk1,
Ptpn2, Pde12, Adar, Mavs, ENSRNOG00000065554, Faap20, Fkbp5, Fancf, Eif4a3, Mx2, Jak1, Ptpn11, LOC120103160, Dus2, Irf9, Ubbl1, Rps27a, Ifnar1, Hspa1a, Eif4e3, Fancc, Ppp2ca, Abce1, Eif4g1, Ptpn6,
Mapk3, Ifi44, Ifng, Mapt, Plcg1, Camk2d, Ikbkb, Npm1, Chuk, Ikbkg, Flnb, Sphk1, Camk2a, Dnajc3, Raf1, Socs1, LOC120103163, Irf3, Ilf3

Identifier: R-RNO-913531.1
